methylated-DNA-[protein]-cysteine S-methyltransferase activity
Arabidopsis thaliana, Gene Ontology annotations

Catalysis of the reaction: DNA (containing 6-O-methylguanine) + (protein)-L-cysteine = DNA (without 6-O-methylguanine) + protein S-methyl-L-cysteine.

Identifier: GO:0003908
Synonyms: DNA-6-O-methylguanine:[protein]-L-cysteine S-methyltransferase activity; MGMT
Parent terms: is a S-methyltransferase activity; is a protein methyltransferase activity
Aspect: molecular function
Evidence codes: IDA direct assay

Genes annotated directly (1):
- AT1G63240 (uncharacterized protein): enables, IDA PMID:33615694
